N,N-dimethylaniline monooxygenase activity
Gallus gallus, Gene Ontology annotations

Catalysis of the reaction: N,N-dimethylaniline + NADPH + H+ + O2 = N,N-dimethylaniline N-oxide + NADP+ + H2O.

Identifier: GO:0004499
Synonyms: dimethylaniline monooxygenase (N-oxide-forming) activity; methylphenyltetrahydropyridine N-monooxygenase activity
Parent terms: is a oxidoreductase activity, acting on paired donors, with incorporation or reduction of molecular oxygen, NAD(P)H as one donor, and incorporation of one atom of oxygen
Aspect: molecular function
Evidence codes: IBA biological aspect of ancestor; IEA electronic annotation

Genes annotated directly (4):
- DM5L (dimethylaniline monooxygenase [N-oxide-forming] 5-like): enables, IEA; IBA
- FMO3 (flavin containing monooxygenase 3): enables, IEA
- FMO4 (flavin containing monooxygenase 4): enables, IEA; IBA
- LOC100857694 (flavin containing monooxygenase 5): enables, IEA; IBA
